Organism: Rattus norvegicus
Source: miEAA, KEGG mature

microRNAs (48):
rno-let-7a-5p rno-let-7i-5p rno-miR-1-3p rno-miR-124-3p rno-miR-127-3p rno-miR-132-3p rno-miR-133a-3p rno-miR-133b-3p rno-miR-138-5p rno-miR-139-5p rno-miR-140-5p rno-miR-144-3p rno-miR-145-5p rno-miR-146a-5p rno-miR-151-5p rno-miR-152-3p rno-miR-16-5p rno-miR-17-5p rno-miR-199a-5p rno-miR-19b-3p rno-miR-200a-3p rno-miR-206-3p rno-miR-21-3p rno-miR-21-5p rno-miR-212-3p
rno-miR-216a-5p rno-miR-221-3p rno-miR-222-3p rno-miR-23b-5p rno-miR-24-3p rno-miR-26a-5p rno-miR-26b-5p rno-miR-290 rno-miR-29a-3p rno-miR-30a-5p rno-miR-30c-1-3p rno-miR-320-3p rno-miR-322-5p rno-miR-34a-5p rno-miR-350 rno-miR-351-5p rno-miR-378a-3p rno-miR-384-5p rno-miR-499-5p rno-miR-672-5p rno-miR-93-5p rno-miR-98-5p rno-miR-9a-5p

microRNA set: FoxO signaling pathway
